Organism: Caenorhabditis elegans
Source: WormEnrichr library GO Biological Process 2018
Set type: genes annotated to a Gene Ontology biological process

Genes (60):
daf-15 chl-1 frk-1 F59F5.3 wrm-1 kin-9 sma-4 old-2 gst-1 old-1 bec-1 sma-2 R09D1.13 R09D1.12 mls-2 sma-5 uri-1 csp-1 rab-7 dpl-1 gon-4 lmn-1 ver-4 egl-15 egl-4
skn-1 sand-1 ver-1 jun-1 cyb-2.2 ver-3 flor-1 W05G11.2 F09G2.1 kin-16 ced-3 cya-1 T12C9.7 pde-2 F09A5.2 zmp-2 nse-4 Y50D4B.6 W04G5.10 kin-23 kin-15 cye-1 cyb-1 sorf-1 cyb-2.1
cyb-3 cya-2 pvf-1 kin-30 sorf-2 cyd-1 der-2 hop-1 tbc-2 tipn-1

Gene list: positive regulation of cellular process (GO:0048522)
